Compound: NANDROLONE DECANOATE
Species: Homo sapiens
Database: DSigDB
Evidence: PubChem bioassay activity

Targets (3):
- AR (androgen receptor): Potency 0.0027 uM; Potency 0.006 uM; Ratio Potency (uM) 0.0070037 uM
- ESR1 (estrogen receptor 1): Potency 0.1883 uM; Potency 0.8485 uM; Ratio Potency (uM) 1.39605 uM
- NR3C1 (nuclear receptor subfamily 3 group C member 1): Potency 9.5205 uM
